# lysosomal proton-transporting V-type ATPase, V1 domain

Organism: Mus musculus
Source: Gene Ontology annotations
Aspect: cellular component
Evidence codes: ISO sequence orthology

The V1 domain of a proton-transporting V-type ATPase found in the lysosomal membrane.

Genes annotated directly (1):
- Atp6v1a (ATPase, H+ transporting, lysosomal V1 subunit A): part of, ISO

Identifier: GO:0046612
Synonyms: lysosomal hydrogen ion-transporting ATPase V1 domain
Parent terms: is a vacuolar proton-transporting V-type ATPase, V1 domain; part of lysosomal proton-transporting V-type ATPase complex
